Set: MHHNB11
Species: Homo sapiens
Database: Harmonizome dataset CCLE Cell Line Gene CNV Profiles
Set type: cell line
Association: gene-cell line associations by copy number variation of gene across cell lines
Measurement: copy number variation by microarray

High copy number (160):
ARHGAP6, SIRPB1, RUNX1T1, LINC01002, CTSLP2, THSD7B, PPP1R2, MYCNOS, MYCN, ANKRD36, FAM86B3P, SHLD2P1, EXD3, C2CD4C, SHC2, MIER2, CACTIN, FZR1, CACTIN-AS1, TBXA2R, DOHH, GIPC3, TEKTIP1, MFSD12, HMG20B,
PIP5K1C, TJP3, ZFR2, APBA3, MRPL54, MATK, RAX2, SMIM24, CIMAP1D, MIR637, DAPK3, EEF2, SNORD37, NMRK2, ATCAY, S1PR4, GNA15, GNA11, TLE6, THOP1, SGTA, ZNF554, ZNF556, ZNF555, SLC39A3,
DIRAS1, ZNF77, ZNF57, TLE5, TLE2, ZBTB7A, PIAS4, NCLN, NFIC, CELF5, MAP2K2, SIRT6, CREB3L3, MIR1227, PLEKHJ1, SF3A2, MIR4321, AMH, JSRP1, OAZ1, PEAK3, SFTPA1, LSM7, EFNA2, GADD45B,
FAM174C, LMNB2, TIMM13, ANKRD24, REEP6, PCSK4, ADAMTSL5, PLK5, MBD3, MEX3D, C19orf25, APC2, DOT1L, LINGO3, TTTY22, MUM1, SPPL2B, CIRBP, CIRBP-AS1, DAZAP1, GAMT, UQCR11, ADAM3A, EBI3, TMPRSS9,
NDUFS7, RPS15, ABHD17A, BTBD2, GNG7, ATP5F1D, MIDN, TCF3, TMIGD2, SHD, FSD1, TICAM1, YJU2, CSNK1G2-AS1, ADAT3, SCAMP4, CSNK1G2, IZUMO4, AP3D1, CBARP, DPP9-AS1, KLF16, SPMAP2, DPP9, FEM1A,
MIR7-3, MIR7-3HG, GPX4, ARRDC5, MPND, PLIN3, STAP2, SBNO2, ATP8B3, LOC100288123, MIR1909, REXO1, ARHGAP45, POLR2E, STK11, POLRMT, HCN2, RNF126, FGF22, BSG, MOB3A, SH3GL1, ONECUT3, GZMM, CDC34,
PRSS57, FSTL3, CNN2, MKNK2, UBXN6, MIR4746, CHAF1A, TMEM259, GRIN3B, MISP

Low copy number (185):
DYTN PDK3 VPS13D KCNK12 PLAC8L1 GOLGA6L4 LOC440300 GOLGA2P7 BRD9 RAB11FIP4 EVI2B OMG EVI2A DIAPH2 LOC642423 PDS5B RIMS1 NF1 NBDY PEX14 TENM4 OR4F17 CREB5 GDNF PRLR
USP22 NUP155 BRIX1 DNAJC21 RAD1 RANBP3L MIR580 SKP2 LMBRD2 CAPSL IL7R PTGER4 TTC33 SNORD72 LOC100506548 RPL37 LOC153684 ANXA2R LOC100132356 PAIP1 EGFLAM-AS4 LOC646719 MIR3650 LIFR RICTOR
CCL28 HMGCS1 NIM1K TMEM267 C5orf34 AGXT2 TTC23L SLC1A3 MROH2B NADK2 SELENOP RALYL LOC648987 NNT OSMR MARCHF4 BCL11B DAB2 AMACR RXFP3 C1QTNF3 CPLANE1 TARS1 MTMR12 CCDC152
MIR4279 C5orf22 UGT3A2 GOLPH3 PRKAA1 ZBTB35 EGFLAM MRPS30 WDR70 RIMOC1 FBXO4 GHR LOC340113 SUB1 TAFA1 FYB1 CARD6 NIPBL OXCT1 BASP1-AS1 NPR3 ZFR DROSHA SPEF2 FGF10
CFHR1 ZNF622 UGT3A1 BASP1 LCE1E C9 ZNF132 LCE1D LOC100130744 OTULINL PLCXD3 SNHG18 SNORD123 TAS2R1 LOC401177 SLC6A18 MIR4637 ANKH PURPL MARCHF6 CCT5 CMBL PRDM9 C1QTNF3-AMACR SLC6A19
ANKRD33B HCN1 OTULIN CLPTM1L MIR4457 ROPN1L CDH6 CDH9 GPC6 MTRR FASTKD3 C6 SLC6A3 UBE2QL1 MED10 PMCHL1 LINC01018 ATPSCKMT DAP LOC727924 SLC45A2 LSP1P3 MIR4635 LOC340107 LINC01020
CFAP90 LINC02145 SDHAP3 SRD5A1 TENT4A MIR4458 MIR4636 SLC12A7 LOC100506688 NKD2 DNAH5 IRX1 FAM153A MIR4278 NSUN2 LINC01019 PDZD2 RBFOX3 MRPL36 LOC728613 LOC442132 C7 NDUFS6 MIR4277 LPCAT1
ICE1 MIPEPP3 IRX2-DT MIR4458HG IRX4 IRX2 TERT ADAMTS16 ADAMTS12 EXOC3-AS1
